# T cell costimulation

Organism: Canis lupus familiaris
Source: Gene Ontology annotations
Aspect: biological process
Evidence codes: IBA biological aspect of ancestor; IEA electronic annotation; ISS sequence or structural similarity

The process of providing, via surface-bound receptor-ligand pairs, a second, antigen-independent, signal in addition to that provided by the T cell receptor to augment T cell activation.

Genes annotated directly (5):
- TNFRSF13C (TNF receptor superfamily member 13C): involved in, IBA; IEA
- ICOS (inducible T cell costimulator): involved in, IEA; IBA
- CD5 (CD5 molecule): involved in, IBA; IEA
- CD28 (CD28 molecule): involved in, IBA; IEA
- CAV1 (caveolin 1): involved in, ISS; IEA

Genes annotated directly: involved in, IEA (7):
- CARD11 (caspase recruitment domain family member 11)
- CD274 (CD274 molecule)
- CD80 (CD80 molecule)
- CD86 (CD86 molecule)
- PDCD1LG2 (programmed cell death 1 ligand 2)
- TNFSF14 (TNF superfamily member 14)
- VAV1 (vav guanine nucleotide exchange factor 1)

Identifier: GO:0031295
Synonyms: T cell co-stimulation; T lymphocyte costimulation; T-cell co-stimulation; T-cell costimulation; T-lymphocyte costimulation
Parent terms: is a lymphocyte costimulation; is a positive regulation of T cell activation
